GRM1 (Homo sapiens): relations recorded in curated interaction databases

GRM1 interacts with ADORA1 (BioGRID/HPRD) [PMID 11278325]; ARRB1 (BioGRID) [PMID 11723231]; ARRB2 (BioGRID) [PMID 11723231]; BECN1 (BioGRID) [PMID 28205554]; CABIN1 (BioGRID) [PMID 19717561]; CASR (BioGRID) [PMID 11489900]; CCND2 (BioGRID) [PMID 28205554]; CCNE1 (BioGRID) [PMID 28205554]; CD44 (BioGRID) [PMID 28205554]; CDK4 (BioGRID) [PMID 28205554]; CDK6 (BioGRID) [PMID 28205554]; CDKN2B (BioGRID) [PMID 28205554]; CDKN2C (BioGRID) [PMID 28205554]; CYTH2 (HPRD) [PMID 11850456]; DCAF6 (BioGRID) [PMID 36688959]; EFNB2 (HPRD) [PMID 15745950]; EPB41L2 (BioGRID) [PMID 15372499]; EPHA2 (BioGRID) [PMID 28205554]; ERBB2 (BioGRID) [PMID 28205554]; FGFR4 (BioGRID) [PMID 28205554]; FYN (BioGRID) [PMID 15173175]; GAPDH (HPRD) [PMID 9886087]; GPRASP1 (HPRD) [PMID 15452121]; GRK2 (BioGRID/HPRD) [PMID 15870073, 16091361]; HOMER1 (BioGRID/HPRD) [PMID 9069287, 11418862].
GRM1 interacts with HOMER2 (HPRD) [PMID 9808458]; HTT (BioGRID) [PMID 16091361]; IGF1R (BioGRID) [PMID 28205554]; ITPR1 (HPRD) [PMID 9808459]; KAT2A (BioGRID) [PMID 28205554]; KDELR2 (BioGRID) [PMID 28205554]; KPNA1 (IntAct) [PMID 19084525]; KPNA3 (IntAct) [PMID 19084525]; LATS2 (BioGRID) [PMID 28205554]; MAP2K5 (BioGRID) [PMID 28205554]; MYC (BioGRID) [PMID 28205554]; NF2 (BioGRID) [PMID 28205554]; OPRM1 (IntAct/BioGRID) [PMID 28298427]; OPTN (BioGRID) [PMID 16091361]; PDGFRA (BioGRID) [PMID 28205554]; PRKCA (HPRD) [PMID 10823959]; PTK2B (BioGRID) [PMID 20180987]; RAF1 (BioGRID) [PMID 28205554]; RASSF1 (BioGRID) [PMID 28205554]; SRC (BioGRID) [PMID 15173175]; STAU1 (BioGRID) [PMID 30948266]; STK11 (BioGRID) [PMID 28205554]; STXBP5L (BioGRID) [PMID 25002582]; SYK (BioGRID) [PMID 15173175]; TAMALIN (BioGRID/HPRD) [PMID 11850456, 15173175].
GRM1 interacts with TERT (BioGRID) [PMID 28205554]; TRPC1 (BioGRID) [PMID 14614461]; TTYH2 (BioGRID) [PMID 28205554]; TUBB (HPRD) [PMID 9886087]; USP7 (IntAct/BioGRID) [PMID 35044719]; ZMYM3 (IntAct/BioGRID) [PMID 30021884].